Organism: Rattus norvegicus
Source: miEAA, GO Annotations indirect mature

microRNAs (2):
rno-miR-27b-3p, rno-miR-190a-5p

microRNA set: astrocyte cell migration (GO:0043615)
